Batf2 (basic leucine zipper transcription factor, ATF-like 2)
Mus musculus, TFLink, small- and large-scale evidence

Targets (4):
Nos2, Tnf, Nanos2, Ccl5
